Structure: R7stL
Species: Caenorhabditis elegans
Database: Alliance of Genome Resources curated wild-type expression
Description: Post-embryonic cell of pedigree TL.apappapp, male sensory rays, structural cell.
Identifier: WBbt:0003998
Synonyms: TL.apappapp
Parent terms: is a post-embryonic cell; is a ray structural cell; part of ray 7 left

Genes expressed here (6):
- plx-2 (Plexin-2): (Nematoda Life Stage, in situ reporter) PMID:15030761
- mab-7 (Protein male abnormal 7): (Nematoda Life Stage, in situ reporter) PMID:17959165
- ram-5 (ZP domain-containing protein): (Nematoda Life Stage, in situ reporter) PMID:10899109
- sin-3 (Paired amphipathic helix protein sin-3): (Nematoda Life Stage, in situ reporter) PMID:17506990
- ceh-13 (Homeobox protein ceh-13): (Nematoda Life Stage, in situ reporter) PMID:12812794
- unc-130 (Forkhead box protein unc-130): (Nematoda Life Stage, in situ reporter) PMID:11018016
